# spondylocostal dysostosis 7

Organism: Drosophila melanogaster
Source: Alliance of Genome Resources disease annotations
Evidence codes: IEA electronic annotation

A spondylocostal dysostosis characterized by severe rib and vertebral malformations, which may result in lethal respiratory compromise that has material basis in homozygous mutation in the DMRT2 gene on chromosome 9p24.

Associated genes (1):
- dmrt11E (doublesex-Mab related 11E): implicated via orthology, IEA based on DMRT2 (Hsa)

Identifier: DOID:0061255
Synonyms: SCDO7; SPONDYLOCOSTAL DYSOSTOSIS 7, AUTOSOMAL RECESSIVE
Parent terms: is a Spondylocostal Dysostosis, Autosomal Recessive
